Phenotype: abnormal embryo attachment
Species: Mus musculus
Database: Mouse Genome Informatics, Mammalian Phenotype annotations of single-gene genotypes
Description: any anomaly in the process whereby the blastocyst anchors to the uterine luminal epithelium and cannot be dislodged by flushing
Identifier: MP:0009666
Synonyms: abnormal embryo adhesion
Parent terms: is a abnormal embryo implantation

Genes whose perturbation gives this phenotype (2):
- Lif (leukemia inhibitory factor): Lif<tm1Phb>/Lif<tm1Phb> PMID:10935540
- Mcl1 (myeloid cell leukemia sequence 1): Mcl1<tm1Sjk>/Mcl1<tm1Sjk> PMID:10640272
